# transmission of nerve impulse variant

Organism: Caenorhabditis elegans
Source: WormBase phenotype annotations

Transmission of the signal along the neuron varies from control.  This process includes the flow of information from the neuron cell body to the synapse and across to the postsynaptic cell.

Genes whose perturbation gives this phenotype (2):
- C27A12.11 (ncRNA): (allele) WBPaper00005973
- ceh-2 (Homeobox protein ceh-2): (allele) WBPaper00005973

Further genes annotated to more specific terms (53):
abi-1, acr-16, acr-2, avr-15, casy-1, cdh-4, ced-10, ced-5, cla-1, dbl-1, dhc-1, dyci-1, eat-18, eat-2, eat-6, egl-21, emb-27, goa-1, irx-1, lev-1, lev-10, lev-8, mig-10, npr-1, nra-2,
pdhk-2, plr-1, pxf-1, rab-3, sek-1, slo-2, snb-1, snn-1, snt-1, syd-2, syd-9, syg-2, T10A3.2, T10A3.5, tba-1, try-15, unc-10, unc-104, unc-13, unc-26, unc-38, unc-40, unc-43, unc-47, unc-5,
unc-55, unc-57, uncp-18

Identifier: WBPhenotype:0002020
Parent terms: is a nervous system physiology variant
Child terms with annotated genes: synaptic transmission variant (53)
